Organism: Rattus norvegicus
Source: Gene Ontology annotations
Aspect: molecular function
Evidence codes: IBA biological aspect of ancestor; IDA direct assay; IEA electronic annotation; ISO sequence orthology; ISS sequence or structural similarity; NAS non-traceable author statement

Genes annotated directly (13):
- Ndn (necdin, MAGE family member): enables, IEA; ISO
- Tubgcp5 (tubulin gamma complex component 5): enables, IEA; IBA
- Cdk5rap2 (CDK5 regulatory subunit associated protein 2): enables, IBA; IEA; ISO
- Tubgcp6 (tubulin gamma complex component 6): enables, IEA; IBA
- Nme1 (NME/NM23 nucleoside diphosphate kinase 1): enables, IDA PMID:11139339
- Tubgcp4 (tubulin gamma complex component 4): enables, IEA; IBA
- Arhgef7 (Rho guanine nucleotide exchange factor 7): enables, ISS; ISO
- Fez1 (fasciculation and elongation protein zeta 1): enables, IEA; ISO
- Tubgcp3 (tubulin gamma complex component 3): enables, IEA; IBA; ISO
- Dixdc1 (DIX domain containing 1): enables, ISS; ISO
- Glyatl2 (glycine-N-acyltransferase-like 2): enables, NAS PMID:10470852
- Lyn (LYN proto-oncogene, Src family tyrosine kinase): enables, IDA PMID:10545487
- Bloc1s2 (biogenesis of lysosomal organelles complex-1, subunit 2): enables, IBA; ISO

Genes annotated directly: enables, ISO (13):
Ndrg1, Cimap3, Brca2, Racgap1, Rab11fip5, Spatc1, Washc1, Rad51d, Ddx3x, Mark4, Pde4b, Cpap, Ofd1

Genes annotated directly: enables, IEA (4):
- Cep57 (centrosomal protein 57)
- Cep57l1 (centrosomal protein 57-like 1)
- Cep70 (centrosomal protein 70)
- Tubgcp2 (tubulin gamma complex component 2)

Genes annotated directly: enables, ISS; IEA; ISO (4):
Git1, Brsk1, B9d2, Pak1

GO term: gamma-tubulin binding
Binding to the microtubule constituent protein gamma-tubulin.
Identifier: GO:0043015
Synonyms: gamma tubulin binding
Parent terms: is a tubulin binding
